# Forebrain Neuron Differentiation (GO:0021879)

Organism: Homo sapiens
Source: Enrichr library GO Biological Process 2026
Set type: genes annotated to a Gene Ontology biological process
Resource: http://www.geneontology.org/

Genes (14):
BMP2, C21orf91, CHD5, ERBB4, INHBA, LHX6, LHX8, OPHN1, RAPGEF2, SALL1, SHANK3, SIN3A, TOX, ZSWIM6
